# DNA synthesis involved in DNA repair

Organism: Bos taurus
Source: Gene Ontology annotations
Aspect: biological process
Evidence codes: IBA biological aspect of ancestor; IEA electronic annotation; ISS sequence or structural similarity

Synthesis of DNA that proceeds from the broken 3' single-strand DNA end and uses the homologous intact duplex as the template.

Genes annotated directly (2):
- POLD1 (DNA polymerase delta 1, catalytic subunit): involved in, IEA; ISS
- POLD4 (DNA polymerase delta 4, accessory subunit): involved in, IEA; IBA

Genes annotated directly: involved in, IEA (6):
POLH WRN SIRT1 CDKN2D POLE HROB

Further genes annotated to more specific terms (2):
POLD3 SPATA22

Identifier: GO:0000731
Parent terms: is a DNA biosynthetic process; part of DNA repair
Child terms with annotated genes: meiotic DNA repair synthesis (1); DNA synthesis involved in UV-damage excision repair (1)
